Tbx5 (T-box 5) (part 3 of 4)
Mus musculus, TFLink, small- and large-scale evidence

Targets, continued:
Dynll1 Spink4 Parp4 Sf3b6 Stau1 Rbbp5 Cdc25c Niban2 Gart Pias3 Utrn Noazfp Cd99l2 Psmd14 Nme7 Zfp446 Pum1 Ccnb2 Nova1 Eapp Tra2a Ppil6 Asb11 Cacna2d1 Prpf38a
Ralgapb Cpe Dync2i1 Fbxw4 B4galnt4 Gypa Bsg Mettl27 Lrrc49 Prkacb Gsta4 Tspan12 9530068E07Rik Spg11 Zdhhc5 Uhrf1 Cd80 Gm6658 Gpr37 Zfp747 Ankrd1 Zkscan1 Camkmt Sdccag8 Xpo4
Gm10722 Uap1l1 Tbrg4 Bmp8a Aars1 Id4 Sgms2 Ibtk Got2 Pde12 Mdfic2 Rgs14 Pianp Cyb5a Gdap2 Polr3h Syne1 Slc23a4 Pcmtd1 Lats1 Tdp1 Dbf4 Kpna6 Ppp2r2b Krt19
Sfxn5 Tut7 Nprl3 Cachd1 Zfp385b Or6y1 Vps8 Nploc4 Sdc2 Piezo2 Shf Ppm1b Zfp281 Gng4 Optc Aldob Bricd5 Ifi27 Lrfn4 Vps53 Kif26a Slc29a3 Znhit1 Gpr107 Tm9sf3
Mtcp1 Cenpi Prcp Tdrkh Ank3 Fam241a Atp6v1d Rdh5 Htr3a Greb1 Sys1 Fnta Sdk2 Fbxo42 Ube2k Hoxd8 Coro7 Prob1 Septin1 Zfp57 Mrps16 Golt1b Msantd3 Map4k2 Slitrk5
Mphosph8 F830016B08Rik Ssr2 Abhd17c Pced1b Sh3pxd2a Agpat2 Csmd3 Arhgap31 Snx21 Sh3d19 Pgp Mrpl43 Erfe Abhd11 Dcdc2b Asxl1 Lrif1 Asb13 Nrtn Acat3 Dnajc4 Fbn1 Ust Plce1
Osbp2 Nufip2 Hgs Ccdc141 Arhgef17 Il17rb Per2 Ttc5 Abca8b Exoc2 Kcnip2 Yjefn3 Zfp696 Dpcd Bclaf1 BC106179 Myzap Ergic2 Inafm2 Aldh3b1 E030030I06Rik Etv3 Tnks Ybx3 Cacna1e
Uso1 Armc6 Pts Tdp2 Emd Tdrd1 Gm10719 Plac8l1 Fes Ifnar1 St3gal6 Atp10a Rbm19 Crbn Lin7b Ubc Mcee Spdye4b Csrp2 Ap4m1 Pald1 Peli3 Pex5 Susd2 Rnpc3
Ruvbl1 Slc25a48 Mlxip Dusp11 Lrrc71 Nup43 Zfp385c Dpy19l1 Six1 Zfp60 Zfp598 Ntrk3 Slc37a1 Rfc3 Yap1 Cnp Ets2 Tmem245 Lgals3 Fsd1l Stard9 Kifc1 Tcf4 Ric8b Arhgef10l
Zfp661 Miip Eps8l2 C1galt1c1 St3gal2 Npy4r Mfsd8 Ube2h Alg12 Strip1 Xpo7 Dlgap5 Bod1 Spout1 Sec11c Tpk1 Chchd2 Zfas1 Sbno2 Nkap Mad2l2 Amdhd1 Exph5 Abhd15 Pde4dip
Trap1 Cobl Pradc1 Pcdhga7 Gpatch3 Scrt1 Ptprb Spata3 Alpl Zfp523 Sdr42e1 Creld2 Pip5k1a Depdc1b Accs Slc6a7 Slc17a5 Rfc1 Midn Maf1 Fos Zfp706 Gata4 Invs Ccdc77
Gnpat Heatr1 Rgs17 Sltm Psen2 Smchd1 2310061I04Rik Slc46a3 Mrpl1 Spcs3 Samd13 Krtap1-5 Zfp213 Gpatch8 Gin1 Elp4 Selenon Igf2r Cdpf1 Ppid Pla2g3 Hs3st5 Ecm1 Rpap1 Ogt
Ubn2 Spata2 Mindy2 Kcnip3 Ddx42 Lmo1 Vcf1 Armh1 Zfhx4 Popdc1 Brwd3 Rsph1 Gm28044 Hdac11 Tgfb1i1 Bmp2 Nnt Hpse Nol12 Dnai4 Ddt Mcts2 Dpyd Ifit3 Plppr4
Rcor1 Phf13 Grm2 Mettl2 Ccl25 Homer3 Abcd2 Mpdu1 Irf6 Capn10 Ptpn7 Wbp1l Dennd10 Mrps24 Klf15 Tspan17 Raph1 Cers6 Fchsd1 Pkp4 Commd2 Atp6v0e2 Rpl34 Amot Cgn
Rpp25 Ttc28 H2-T22 Enoph1 Pms1 Mybpc2 Pick1 Ltv1 Itgb1 Rtn4ip1 Psmd10 Gpbar1 Vps36 St6galnac5 Gm20532 Gnao1 4930447C04Rik Rnls Exosc7 Vwa3a Eif2ak2 Krtap10-33 Eml1 Zfp407 Cmss1
Cdc26 Chchd3 Sirt3 Phactr4 Syt15 Arih1 Mppe1 Fkbp3 Oscar Hspa8 Pdk3 Dad1 Igfbp4 Prdm14 Fanci Clba1 Arhgap6 Bmper Alg13 Poglut3 Fbxl18 Tnfaip8l2 Mdfic Tfpi Calb1
Tsacc Zfp763 Igf1 Cck Ccdc192 Trpm2 Cxcl12 Fstl3 Mgat4b Zfp112 Extl1 Myo1h Rpusd1 Parp16 Vwc2 Pqbp1 Cmtm6 Actr3 Thsd7a Mmp24 Krt20 Tmem70 Zscan22 Dysf Lrrc4c
Dyrk1a Ngdn Gm4841 Izumo4 Crnkl1 Sae1 Supt4a Krtap2-22 Plagl1 Spata33 Garin5a Catsperg1 Prodh Eif4e Nudt4 Slc39a6 Apoe Exosc4 Or2b11 Slbp Col2a1 Corin Uvssa Irf7 Epha3
Stx11 Ppef2 Ube2q2 Supt3 Katna1 Alkbh4 Carns1 Casp8 Nrxn3 Ece1 Rap1gap Sfswap Il11ra1 Ccnf Nt5c3b Sf1 Ccdc6 Taf1 Zfyve1 Tenm4 Qdpr Rgs6 Slc25a11 Cdr2l Wdr70
Lrrc8b Sucla2 Gstm2 Renbp Btrc Plxnb1 Fxr1 Rpl30 Tspan32 Gm10762 Ccdc88c Wdr45b Lrch4 Prdm15 Gm5627 Col24a1 Il17b Zfp467 Tlx3 Map3k5 Rnd1 Pdcd2l Islr2 Ndufb4 Wdr3
Gpatch2l Traf3 Il15 Gpr162 Tbc1d4 Cyp4f16 Slc25a10 Usp27x Nkain4 Tamm41 Camta1 Atp2c2 Ubqln2 Gcnt2 Psat1 Edc4 Sf3b2 Cst3 Rd3 Uimc1 Gtf2i Ccdc126 Hrh1 Galnt4 Hyi
Use1 4933408J17Rik Fosb Gtf3c2 Traj24 Timp1 Rcc2 Ddah2 Tctn3 Cav1 Nsf Camk1 Wdr90 Dnah14 Kiaa0895 Slc16a12 Tfap4 Adora2b Chid1 Ypel2 Arel1 Pus7l Maf Il4i1 Supt20
Igsf8 Ppt1 Gps1 Traj45 Purb Prim1 Disp2 Srsf5 Ampd2 Nhlh1 Ost4 Atp5me Arap2 Pcnt Bdh2 Gpr35 Zbtb26 Rnd3 Hsdl2 Lzts3 Necap1 Chn1 Dnaaf5 Scd2 Slc25a19
Zscan20 Btd Zfp663 Heatr5b Cyth1 Mbd3 Fancb Septin3 Foxn2 Dcaf12l1 H2ac6 Chd2 Prpf39 Itih1 Elfn2 Cd59b Zcchc7 Adipor1 Cad Mrpl16 Dmap1 Tbc1d16 Upf2 B3gnt2 Lyar
Abca12 Mlana Tmem39a Rps12 Notch1 Bmpr1a Dtx3 Ninj1 Kars1 Polr2f Aig1 Serf1 Trappc14 Abr Rsrc1 Rpusd3 Porcn Lims1 Hacd4 Cavin2 Shmt1 Mtnd4l Acsm5 Llgl1 Tmem160
Glis3 Mmgt2 Kctd7 Prpf40a Sergef Camsap2 Cfap57 Isg15 Wdr74 Bmp7 Whrn Ppwd1 Rpl14 Ehd4 Ccl4 Hddc3 Ifitm2 St3gal3 Cmbl Epb41 Cacna2d2 Adgrg1 Bbs7 Ankrd40 Ckap4
Cpeb2 Tmed1 Tmed5 Anks6 Tmem248 Aldh16a1 Igf2bp3 Pip5kl1 Abra Ighmbp2 Krtap4-25 Atp6v1e2 Brd1 Gskip Cep85 Uri1 Lect2 Bcl2l11 Grwd1 Ubxn11 Atp11b Slc72a1 Brox Ogfr Vps54
Rpl22l1 Tigar Gm11168 Ctxnd1 Ptp4a2 Clu B3gnt8 Ss18l1 Txndc2 Kif4 Ncoa4 Usp48 Csrnp3 Mpped2 Thumpd3 Atg4c Ywhaz 9330161L09Rik Slc60a2b Imp4 Pcgf1 Cep131 Npcd Hmgb1 Ift56
Sds Seh1l Fam107a Ypel3 Nelfa Slc12a6 Uchl1 Mpv17 Pdgfa Kpna4 Acvr1 Acvrl1 Cpox Sinhcaf Ankrd50 Klhl12 H2-T10 Zfp277 Gm14403 Angptl4 Spc25 Meltf Smyd2 Dedd Cpsf2
Tubgcp2 Nexn Gorasp2 Vstm2b Ppp1r14a Klc3 Alpk2 Slc7a4 Oplah Mfhas1 4933430I17Rik Ccdc80 Rps28 Wdpcp Mafa Trappc10 Gramd1a Zfand2b C2cd2 Sphk2 Tmcc3 Ldah Ubxn8 Apc Xrcc5
Zfp874a Pdcd10 Gm10447 Tgfbr1 Fam219b Fgf11 P2ry1 Rpl31 Serpina3n Ackr5 Lnpk Zkscan16 Rbks Akap5 Etv2 Pak6 Rpl11 Dnaaf19 Vgll3 Kif13a Mtnap1 Rps24 Cdipt Pi4ka Itgb5
Msh3 Zbp1 Tob2 Tuba1a Slc12a2 Gab1 Wdfy3 Foxc1 Crppa Krt8 Brwd1 Nubpl Ppp1r3d Tmx1 Pskh1 Tbc1d14 Lrfn3 Minpp1 Osbpl2 Chd6 Hmmr Tmem161b Dusp1 Tlnrd1 Cracr2b
Myoz3 Herc3 Tex30 Arid1a Hemgn Mtmr3 Adcy5 Paxx Actl6b Mxra8 Afap1l2 Exoc8 Bok Elp5 Rpl18 Usp47 Morc2a Dclk3 Hoxb9 Ddrgk1 Hexd Xpc Lhfpl5 Nrbp1 Shkbp1
E2f7 Inpp5b Fam110b Tbx6 Trim17 Rbpms2 Plxnb2 Arid4b Pop4 Bbs1 Map3k8 Ext1 Supt5 Sectm1b Tmbim4 Atg16l1 Adtrp Tmem44 Dnajc15 Tiam1 Dmxl2 Fam110d Slc35b2 Pura Aldh3a1
Dnaaf4 Lmo4 Ifngr1 Ankrd26 Osgep Helq Olfm3 Ccdc30 Unc50 Rai1 Mmp23 Adra1b Fzd6 Thbd Vars2 Sh2d3c Ccn1 Rims3 Gm5134 Ctdspl2 Shisa7 Dnaaf11 Ucp2 Atp8b2 Hras
Atp6v1b2 Tlcd1 Fbxw5 4933406P04Rik Atl1 Mier1 Ndfip2 BB014433 Alox8 N4bp1 Dcaf13 Zfp963 Fhip2a Pipox Irx1 Slc49a4 Mbd6 Rpl36a Pwwp2a Eif4a3 Map3k21 Pde4b Senp3 Terf1 Lsm1
4930455H04Rik Ndufv3 Cldn14 Gm20441 Pard3b Zfp677 Lamb2 Psd4 Gpc4 Nek9 Nme3 Map2k1 Prkcq Krtap10-25 Pkn1 Mthfr Rbfox1 Scly Dcaf11 Srsf2 Hoxa1 Ttk Efna2 Bivm Cd6
Pacc1 Kcnj15 Zfp516 Socs5 Tnfsf9 Ube2f Fip1l1 Vmp1 Tub Gnb1 Kansl1 Eri2 Scamp4 Odf2 Carmil1 Zc3h8 Rbm34 Gm11172 Tet1 Olfml2b Tbc1d20 Dnajc8 Golga1 Gas1 Cgref1
Arl6 Galk1 S100a6 Zbtb42 Myadm Cab39l Casp2 Polm Gdf5 Raver1 Hepacam2 Hdhd5 Igbp1 Mylip Dmrta1 Farsb Eaf2 Eif2b1 Zfp451 Abtb2 Ubqln1 Hoxa4 Chpf2 Rc3h1 Glt28d2
Zfp28 Slc4a11 Kcnn4 Cyp4b1 Cyfip1 Klrg2 Gtf3a Rnf128 Pitx2 Cdnf Ppil1 Oprd1 Myo7a Aldh2 Rnf39 Mtfr1 Snrpe Colgalt1 Plekha6 Cd83 Bmp1 Sdf4 Zfp760 Usp33 Lrrc75a
Nsmf Dand5 Osgin2 Rflnb Parp3 Gpd2 Ano1 Cog5 Spmap2l Birc6 Jagn1 Pnpla8 St3gal5 Rarb Sgsm1 Adgrl3 Dlgap1 Igfbp3 Suv39h2 B4galt2 Rab11fip2 Cyb5r1 Stxbp6 Pdgfd Tdrp
Fam163b Zfp748 Nudc Pfkfb1 Helz2 Rasl12 Spop Wbp1 Hivep3 Gm7008 Derpc Gas6 Nup210 Klhdc1 Psmg3 Castor2 Bcl10 Stk17b Prr14l H1f10 H3c1 Pmpca Hint1 Bicra Kash5
Syt11 Dmxl1 Rad54b Podxl2 Hpgd Top3a Tprkb Zmynd12 Zc3h11a Col7a1 Ccl2 Il17d Fbxo11 Pias2 Rbm12 Spock2 Nap1l4 Ogdh Pknox2 Ces1a Gpc1 Slc20a1 Clpb Tbc1d2 Iscu
Cby1 Per3 Med20 Ap3b1 Scara5 Tmem41b Dynlt1 Zcchc17 Susd1 Polr3g Psmd6 Diaph2 Ap1g1 Gata5 Lcmt2 Plekhg2 Pou6f1 Zc3h14 B930094E09Rik Tigd4 Mid1ip1 Cdh2 Farp2 Ankrd12 Zdhhc17
Ttc21b Kcnk2 Cap2 Med9 Adamtsl2 Pogz Klhl10 Frem3 Hspb8 Ssb Tma7 Dffb Pdp2 Ripply3 Mrnip Rapgef1 Tmem183a Rwdd1 Cdh8 Tmsb4x Lima1 Tecpr1 Zswim6 Zfp872 Gemin8
Slc19a3 Tgoln1 Ednra Rfc4 Tpm1 Mrpl37 Cops6 Krtap4-16 Cope Rtp4 Nudt8 A630023A22Rik Ap1s1 Tab3 Ca7 Sowahb Ttll5 Alg5 Synj2bp Slc5a6 Gclc Mrpl17 Zfp951 Acaa1a Tpi1
Tmc7 Grem1 Gpr156 U90926 Sharpin Prkcsh Chchd6 Stkld1 Mzt1 Cadps Ccdc18 Amer1 Pigm Ap5b1 Klhl32 Ripk2 Kifc2 Ggct Hc Plekha4 Mybl2 Ptprn2 Cpne1 Mylk Rnf20
Rin2 Adamts18 Zfp36l1 Trim55 Tmbim6 Rasgef1c Cs Zfp326 Fosl2 Elmod2 Sptb Ormdl3 Ralbp1 Spef1 Map3k15 Cdkn2b Cep95 Abi3bp Commd6 2310034G01Rik Cavin4 Rnf115 Pdcd2 Ccdc138 Wipf1
Dvl1 Lsg1 Fas Rab10 Sesn3 Orc4 Nsmce1 Zfp217 Dhrs4 Zfp759 Abcd1 Smim33 Fam8a1 Nrxn2 Msrb2 Cyb561d2 Gm6034 Gm10300 Rem1 Col4a3 Tfap2c Drg2 Ankra2 Lrrc3c Gss
Smc1a Tmem239 Dhx58 Homez Ubl4a Txndc11 Kctd17 Gja1 Zfp704 Trim26 Usp20 Gabpb2 Evc Stambpl1 Cyhr1 Rhd Proser1 Snrpa1 Egflam Plcd3 Thop1 Nom1 Arhgef9 Ncam1 Dars1
Cpz Mea1 Mnmip1 Rpl41 Rab8a Asnsd1 Orai3 Gstk1 Hpf1 Rasa4 Pitx1 Zbtb39 B3galnt2 Ubxn2b Ccar1 Szrd1 Oxld1 Arhgap11a Ebag9 Dock5 Efcab14 Gja4 Dcbld1 Lsp1 Crb1
Cdkl2 Phax Rprm Slc35f5 Me3 Srbd1 Rxrb Rad23a Pja2 Brd7 Limd1 Rasal2 Unc13c Setx Ppp2r1a Spred1 Fam110a Cdk1 Gdf10 Usp21 Oasl1 Lctl Edem1 Ttll12 Adora1
Bag5 Rnf113a2 Ftsj1 Cct3 Cntd1 Kif24 Tmem40 Nek11 Mapre3 Alox5 Cd24a Mxi1 Pcbp3 Pheta1 Hdhd3 Gm42674 Rrp1b Lin28a St8sia4 Mb21d2 Paqr6 Polr1d Fam193b Dcaf1 Zfp628
Myoz2 F8a Glod4 Clstn2 Rcvrn Ipmk Calm2 Pdgfra Penk Zfp948 Pcsk5 Cnih4 Plekhh3 Fbrsl1 Hddc2 Tmem141 Ube2o Ing5 Bcl3 Rpap2 Akap1 Apip Scarb2 Adat1 Rbck1
H2bc4 Sez6 Epha5 Pex11a Tgfb2 Slain2 Dis3l Nrn1l Mybphl Rilpl2 H2ac12 Faap100 Gpr15 Mchr1 Nxn Shisal2b Zfp846 Aggf1 Josd2 Smyd4 Actn2 Rasd1 Amfr Ddhd1 Oxr1
Hax1 Lsm3 Hoxc5 Rpl28 Nlk Ccnj Ppp5c Dtx3l Prr13 Bmp8b Nmi Zmynd10 Mfap2 Mllt11 Lpcat2 Ipp Gabpa Nr0b2 Gstm5 Adgrl1 Nrdc Copz2 Hoxd3 Sugp1 Rnf5
Zfp61 Pla2g2c Bcap29 Cmtr2 Cbx6 Hlcs Mogat1 Atrip Kif7 Abraxas1 Cyb5d2 Prdx6 Epha2 Atp5pf Pomk Slc23a2 Ttyh3 Akap9 B3gat3 Lrrc7 Cwc15 Tomm6 Slc12a5 Ahcy Atg9b
Tln1 Hnrnph2 Slc31a1 Selenof Pla2g5 Pik3c3 Sdhc Ncor2 Celsr2 Mrps18a Glce Rpl17 Tcp11l1 Celf1 Zkscan17 Slc35a2 Rsf1 Bahcc1 Eomes Adamts10 2610021A01Rik Mrps26 Mex3d Spag5 Mtmr12
Slc25a44 Efnb3 Amigo2 Cldn10 Kti12 Rasgef1a Npy Nfkbid Vopp1 Slc2a8 Scd3 Adamts17 P2ry2 Chrnb2 Vps33a Dcun1d3 Galnt15 Heatr3 Pi4k2a Cenpb Bhlhb9 Gphn Scyl1 Rpp40 Rpgr
Cebpb Dyrk3 Sh3bp5l Best1 Ppic Lamtor4 Carm1 Bcat2 Akt2 Wdr75 Atp5f1d Zfp606 Siah3 Rtn4rl1 Pusl1 Yae1d1 Asb4 Rcn3 Arhgdia Mrps28 Tor1b Dnaaf3 Pkp3 Mterf4 Rrm2
Pigh Ptpn3 Exog Zfp583 Sh3gl1 Card19 Zdhhc2 Asb2 Dennd4b Ecel1 Inpp5e Mbd4 Bambi Trmt5 Cstf2t Dapp1 Pabpc1 Cntrl Uck1 Spred3 Yme1l1 Abcb9 Fkbp5 Atrnl1 Arid3b
Akap7 Nfia Snx18 Clip2 Fez2 Swsap1 Fbxo31 Strbp 3425401B19Rik Utp4 Cry1 Cox6b1 Unc13a Gtf3c1 C4bp Lmod1 Hirip3 E130114P18Rik Ddb2 Zfp784 Pakap Aamdc Tulp1 Tgm2 Arnt
Rela Map3k11 Alas1 Mfap1b Gls Nrip1 Traj38 Trank1 Foxp4 Krabd3 Snrpf Gcc1 Trp53inp1 Parp8 Znrf1 Paqr9 Thoc6 Cripto Pla2g7 Lacc1 Ctxn1 Hsf4 Gfod2 Trmt1 Lrch2
Cryba4 Esrra Safb2 Stc1 Slc26a7 Col4a5 Ppp1r15a Adamts9 Hcn2 Sptan1 Dctn2 Abhd17b Aldoa Pet117 Yod1 Ascc2 Garnl3 Bloc1s5 Ube2j2 H2-Aa Ttc1 Mvb12b Mprip Sema6c Igf2bp2
Chst7 Alg10 Slc50a1 Fam221a Slc12a4 Spata21 Smg9 Cdk5rap2 Myo1c Lgals7 Cyp4f17 Birc5 Hycc2 Gucy1a2 Dagla Rilp Ascl3 Dnaaf2 Tet2 Gm10912 Gramd1b Tns4 Cplane2 Wls Ncs1
Hdlbp Atp8b3 Cdc14a Cep20 Itgb6 Prc1 Rasgef1b Tchp Gnpda2 Mettl28 Rabl3 Serpinb9 Plcg1 Atp8a1 Mark2 Tsc1 Tank Havcr2 Dact3 Spon1 Dpp8 Gsn Zfp984 Eef1akmt1 4930507D05Rik
Gm10135 Dipk1a Numa1 Shfl Fcho1 Polr1g Itpr3 Raf1 Nup107 Eif3g Adra1d Septin7 Haus3 Gm26620 Blvrb Atp8a2 Ubald1 Chrnb1 Cc2d1a D430041D05Rik Hes2 Ppan Eef1akmt2 Mnat1 Hsf1
Ostf1 Mymx Zdhhc13 Thap2 Arfrp1 Rpl27 Sfxn2 Rrm2b Cryge Noa1 Npnt Iqgap3 Rnf166 Usp45 Sdc3 Papln Ap3s1 Arsk Fancd2 Mvd Kmt2d Vapb Emc2 Dnah7a Gm49342
Echdc2 Tm4sf1 Stam Nap1l3 Cep97 Gins3 Ccdc157 Myd88 Khdrbs2 Ccdc9b Tbl1x Zc3h15 Camk2a Psmb10 Rrp36 Rexo5 Ubac1 Insyn2b Mtss2 Zfp69 Ago1 Lman2l Mtx3 Isca1 Sbf2
Serpina3g Myl4 Xirp2 Olr1 Rbm48 Supv3l1 Aqp3 Sowahc Yipf1 Zfp946 Elk4 Pcgf3 Angptl7 Scnn1g Copz1 Klhl13 F2rl1 Arhgap44 Grem2 Zfp512b Entrep3 P2ry6 Airim Acer1 Anp32b
Napepld Hmbox1 Traj26 Tmem260 Ulbp1 Ptbp1 Lmnb1 Bmf Myc Rab12 Fam171a1 Rnf208 Efna1 Or6p1 Kcnn2 Mrpl42 Rab35 Cmc4 Asns Gm28557 H2bc21 Pkd1l2 Kxd1 Wdhd1 Yif1b
Ttc32 Poll Cstdc2 Rpl7 Klhdc9 Zbtb34 Fosl1 Itga10 Or1ad1 Ctsd Zfp101 Casp9 Dtwd2 Cd34 Wdr54 Ptpn22 Tbc1d25 Nop16 Ppp1r12a Pcdh17 Nopchap1 Mepce Ptp4a3 Mre11a Trps1
Oaz1 Zfp850 Hccs Ubap1 Nanp Nipsnap3a Gm9958 Phyhd1 Vldlr Or51f1 Ift38 Dcun1d4 Phf24 Trim28 Afap1l1 Tmem191 H6pd Psmc4 Inhca Jmjd6 Rnf24 Tiprl Ube2a Lgr6 Gga2
Eri1 Cbl Lrrcc1 Atp2b4 Gsc2 Tal2 Ccdc149 Pagr1b Rpp38 Tatdn3 Desi1 Pom121 Tcf19 Mknk1 Ehf Polr2a Rab33b Ambra1 Tomm34 Clk1 Ifi35 Rbm15b Kcnk12 Nhlrc3 Dcaf5
Afap1 4930550C14Rik Dxo Paxip1 Abcb10 Enkd1 Bbc3 Thoc1 Pde8a Akap13 Klhl18 Pard6a Nub1 Wdr46 Foxa3 Tmem38a Zfp457 Prr9 Gpat3 Cadm4 Otud6b Sprr1a Tardbp Col4a1 Trip11
Dbnl Asb7 Il6st Nod2 Adam33 Casz1 Lcorl Susd3 Scpep1 Uqcrq Tph1 Inpp1 Cdk5rap3 Cyp11a1 Armc9 Etfb Synj2 Antxr1 Tnfrsf18 Ccdc92 Frem2 Ube2i Comt Ncapg2 Pars2
Dnajc21 Son Arid2 Slc4a4 Rnf11 Lrrc4b Hnrnpdl Numbl Clip3 Snx11 Wdr83os Rhbg Cpt1b Lrit1 Phc2 Ankrd2 Cyth3 Ror1 Oat Elfn1 Vim Uhmk1 Asz1 Lhx9 Pym1
Six6 Zswim2 Suz12 Ass1 Trmt61a Chmp4b Eef1e1 Tmem115 Skp1 Fbxl21 Snapc5 Egr2 Dnajc5 Psmc3 Abcb7 Prxl2c Ppp1r9b Ppm1d Zmym6 Vars1 Srprb Mark4 Smim10l1 Lpar3 Tstd2
Zbtb33 Pus7 Areg Spata31d1b Tbl2 Nob1 Fndc1 Atp5f1a Shcbp1 Taf1c Kmt2a Cacng6 Stat3 Gm5447 Lmnb2 Sec11a Plbd2 Itih4 Tcp11l2 Cd44 Ptma Hrc Pik3cd Mrps31 Cep170b
Herc6 Rrs1 Mgp Snap91 Tpcn2 Slc16a2 Or5b94 Asap3 Irx6 Myadml2 Myh13 Zim1 Dync1i2 Rars2 Ubl7 Ttf2 Nacc2 Orc6 Cep68 Armc8 Scamp5 Idh1 Mrps7 Klf5 Ndn
Vamp5 Paqr3 Iqch Gabra1 Tgfbr3l Pcbp4 Pak4 Aplf Trim45 Kif20a Zfand1 Tmem11 Arcn1 Serp2 Rcn2 Tsen15 Rnf34 Gck Samd11 Efna4 BC024139 4921508M14Rik Adk Wapl Rps11
Egf Mta2 Mthfd2l Ripor1 Arsg Cltc Arhgap42 Gstt1 Map3k2 Itprid2 Rhoa Gtf3c6 Birc2 Bsn Cpne5 Atp6v0e Rttn Flrt1 Atp9b Hormad2 Fam222a Lrrc40 Iffo1 Actr3b Dgkh
Ahcyl2 Pitpnc1 Ndc1 Cd46 Tnnt2 Tmed2 Dus1l Gm9922 Snx3 Aasdhppt Trim13 Gpr4 Slc68a2 Rce1 Fam78a Mdp1 Taf4 Tacc1 Prx Cfap44 Trim7 Glmp Fam50a Nfatc4 Snx4
Slc47a2 Pggt1b Ddx24 Tet3 Abcc5 Zdhhc1 Vps16 Arl10 Ppfibp1 Aqr Fam114a2 Clvs1 Nop14 Kif21b Yars2 Pold1 Amn1 Unc13d Pdgfrl Plin5 Opa3 Tmem79 Tex53 Mrpl53 Paxbp1
Slc44a3 Pcgf5 Tbxa2r Cand1 Tnpo2 Afp Rragc Brpf3 Rab14 Lig4 Krt23 Safb Gne Or2at4 Smim8 Gabarap Yif1a Lars2 Ndufs6 Idh3a Vta1 4930404H24Rik Mrpl52 Setdb2 Nthl1
Thumpd1 Nacad Ptges3l Stk16 Plk1 Prrc2c Abhd16a Cxcl16 Ces3b Luc7l Marf1 Chmp2a Klhl21 Parva Tedc1 Hoxa9 Abhd14a Ybx2 Ostm1 C1qbp Gm20390 Rfx8 Brcc3 Grin1 2200002D01Rik
Fubp3 5730522E02Rik C2 Neurl1b Ccdc102a Eya3 Ubxn4 Klf16 Clec2l Eno3 Col12a1 Nkx6-3 Syce2 Ehbp1 Zan Colec11 Aox3 Vma21 Ptch2 Gatad2b Alpk1 Bzw2 Tubb2a Bag6 Sde2
Slc29a4 Sptssb Egln1 Pcmt1 Gmds Zfp239 Poglut1 Klhl22 Fam32a Pin4 Tmtc2 Arl13b Dsp Ppp3r1 Zfp157 Tsc22d2 Wdr48 Zfp809 Prmt2 Rnasek Stk40 Kdm8 Msh5 Atp5mj Bfsp2
Coil Peli1 Rxfp2 4930503B20Rik E2f5 Plk4 Trf Asap2 Rpp21 Mamld1 Gga3 Phf2 Vps26c Col4a2 Baiap2l1 Knl1 Sap30 Lpin1 Acsl1 Glul Uxs1 Rasl10a Lingo1 Skor1 Ccdc63
Kcnip1 Hsf2 Ddx51 Lmf1 Rnf10 Fam187b Zc3h12a Il1rap Thrap3 Antxr2 Lrrc61 Ccnl2 Tmem165 Zfp39 Fbxl2 Dsg2 Sntb1 Naf1 Rorc Exosc2 Cpsf6 Six5 Dmd Ankrd29 Ten1
Lpcat3 Dctn3 St8sia2 Fbxl13 Uqcc6 Ciz1 Sh2d4a Amacr Immp1l Ccer2 3110001I22Rik Tmem268 Swi5 Psma2 Ggt6 Taz Rbms2 Neurl2 Stk11ip Ccdc59 Ldlr Uspl1 Nwd1 Dcun1d2 Tysnd1
Nmbr Gpr88 Tbcc Saal1 Vrk3 Kidins220 Ssh2 Sun1 Triobp Dlgap4 Tinagl1 Itfg1 Chn2 Serpinb8 Fem1c Smim20 Ube4b Bloc1s3 Ebpl Lsm14a Trp53 Srrm1 Usp32 Psenen Ccnb1
Hcar1 Actn1 Sp1 Mbtps2 Zfp202 Stx2 Yrdc Rab3d Spcs1 Ppfia4 Sp100 Esm1 Zfp91 Slc30a5 Trmt10b Tert Tepsin Bsnd Pclo Cebpd Lamb1 Spock1 Dusp16 Chd9 Ifi44
Trim29 Zfp558 Kmt2e Ppp2r3d Usp24 Tnfaip6 Sdk1 Clpx Fads2 Mindy1 Tex22 Brdt Nrbp2 Itpka Col26a1 Msi2 Ddx46 Osgepl1 Alkbh3 Usp43 Bcl2l13 Tgtp2 Epc2 Acaca Ctnnbip1
L3mbtl1 Cimap1d Ppox Ssbp1 Pde1b Aurka Dync1li1 Hmgn3 Arhgap4 Limk1 Rps6ka3 Cdk9 Cobll1 Psma5 Pitpnm3 Slc25a43 Gas7 Washc3 Tnk1 Agtpbp1 Pitpnm1 Pgbd1 Lpl Bspry Flad1
Lrig2 Tox Nsun4 U2af2 Kdelr3 Gatad1 Prss35 Mapk8ip3 Otud7b Arhgap20 Vwa3b Xndc1 Mgll Tmem130 Arhgef26 Cep192 Gm3625 Plet1 Slc7a15 Cnnm1 Tigd5 Hsd17b14 Rprd2 Ugt1a6a Zbtb22
A330017A19Rik Prmt6 Zranb2 Csdc2 Kcna3 Ncdn Rhob Scube2 Ccdc28a Hsd17b3 Prtn3 Cct6b Tef Cct7 Scamp3 Pkn3 Ago2 Slc10a3 Mtrex Kcna1 Sox5 Ufsp2 Gfpt2 Mocos Git2
Epb41l4a Prss23 Nup205 Gpr137 Cxcl1 Stard5 Wdr76 Synm Lemd2 Krtcap3 Reep3 Tmem220 Ntan1 Bbof1 Akirin2 Efhc1 Ccdc74a Cbll1 Hes6 Ccs Hsdl1 Mypop Hmgn2 Gm26965 Egr3
Mbnl3 Cfap54 Eif2s3x Mrps23 Dzank1 Kctd14 Sh3bgrl2 Tsr3 Foxp1 Mcts1 Pdp1 1810010H24Rik Stard4 Zbtb47 Tmcc1 Nr1h5 Tssc4 Vps29 Pacs2 Upb1 Ifrd1 Stx17 Emc1 Ppil2 Cpa4
Agtrap Dgkd Nek8 Pde7a Herpud1 Slc30a3 Slc52a2 Ska2 Wars1 Tmem140 Nt5c1a Ift172 Cops7a Amz2 Mrpl36 Unc80 Oas1a Nars1 Vapa Rufy1 Slc22a5 Cmc2 Agtr1a Sapcd2 Tex264
Arl4a Rlf Nedd1 Gdpd1 P3h1 Stn1 Itgb1bp2 Wbp2 Chrm5 Amhr2 Nt5c2 Hectd4 Sac3d1 Mthfd1 Ssbp4 Chrna3 Sir2l1 Fiz1 Nr1h4 2310033P09Rik Fgfrl1 Usp13 Ifrd2 Mcrs1 Bcs1l
Arid3a Sf3b3 Ykt6 Ergic3 Wnk2 Ipo5 Zfp970 Spa17 Lfng Med11 Abt1 Nsa2 Aimp1 Gdf6 Tpra1 Frmd4b Dusp26 Kif9 Dram1 2900092C05Rik Nsfl1c Dhrs11 Aqp11 Il21r Eif4e3
Zfp526 Gbf1 Egln2 Hspa13 Atp5f1b Lrrc51 Prmt5 Aldh1a1 Nipal3 Pop7 Man1a2 Zfp853 Cdkn2c Ctbs Tasor2 Arhgap23 Cd1d1 Lrrc3b Pcm1 Cert1 Nefm Eci1 Ficd Lrrc63 Rad9b
Usp1 Tmem33 Ago3 Dffa Mrpl32 Zbtb41 Osbpl8 Efcc1 Arl6ip6 Ube2ql1 Nbl1 Tollip Pbrm1 Ubtd2 Zbtb38 Hecw2 Zfp146 Galnt18 Slc24a4 Ep300 Mas1 Col5a3 Prr18 Atp6v1e1 Mmp15
Hdac8 Gle1 Tnnc1 Cnr2 Tcof1 Pkd1 Rab22a Gm5475 Erbb2 Tac2 Ankrd27 Rnf41 Spsb2 Sumo1 Mtln Gadd45b Alg3 Uqcc2 Tex26 Rab5a Filip1 Ctu1 Oga Fuca1 Fzr1
Tmub1 Rapgef6 Mtpap Crkl Bsdc1 Map3k20 Gga1 Pgls Ric1 Depp1 Gstcd Cebpz Stimate Slc2a4 D630045J12Rik Dnajc11 Cd59a Cd40 Plaat1 Smu1 Ak4 Odad1 Ube2d2a Polr3e Nt5dc1
Zfp747l1 Rps6kb2 Fbln5 Eeig2 Ctxnd2 Tatdn2 Lins1 Stk4 Enpp5 Armcx6 Sik2 Dusp8 Slc61a1 Mcur1 Zfyve19 Tha1 Rnf215 Ncam2 Ttc9b Klhdc3 Gsta1 Mphosph10 Dynll2 Acp6 N4bp2
Cirsr Rgs9 Duoxa1 Ppp1r13b Myl12b Klhl35 Lep Akr1b7 Pkn2 Gnb1l Ptprz1 Spata24 Spata6l Ebna1bp2 Cetn3 Dctn4 Ip6k2 Phlpp2 Pno1 Psmg4 Dgki Snx5 Mospd3 4931422A03Rik Ccsap
Snw1 Shoc2 Selplg Sec22a Tbce Larp7 Tspyl4 Kif19a Rab26 Zkscan14 Insyn1 Tmem201 Rpl26 Srrt Taf15 Rest Zfand2a Dock1 Kptn Edem2 Prpf3 Cul3 Sgcg Enox2 Rnf25
Robo1 Gab2 Gfra4 Rps20 Dnaja1 Dazap2 Zfyve16 Prm2 Psd Surf4 Mustn1 Sephs2 Nupr1 Resf1 Mapkapk3 Ints13 Tll2 Mtf2 Ttc21a Coq10b Pigz Ipo9 Ssbp3 Yju2b Prmt9
Necab2 Pgpep1l Stil Dph5 Rhoj Smg1 Ccpg1 Cacybp Cnih2 Nkapl Wdr95 Arl5a Trim32 Mecr Flot2 Nup153 Gprc5a Aldh9a1 Jak3 Slc16a10 Bub1b Alkbh8 Emg1 Ubl5 Entrep1
Cdkl3 Slc37a3 Cebpg Hinfp Alg9 Rbpj Sorbs2 Asb18 Wdr13 Bcas1 Myo18b Map1b Dio1 Neil1 Carnmt1 Clic3 Zswim5 Sec61b Spaca9 Ift27 Bola2 Tfeb Cbarp Slc35d1 Yipf2
Camk2d Irf2bpl Zfp719 Ppp1r37 Cib2 Fxyd5 Cbfa2t3 Neurl1a Fancm Avl9 Pofut1 Emid1 Vav1 Sptssa Smc5 Pcbd2 Tafa2 Naga Phtf2 Ppara Ybx1 Fxn Ubr1 Bmx Hsd17b7
Eif1b Fkbp10 Nrg2 R3hcc1l Il3ra Tmem131l Borcs8 Sart3 Chchd7 Dsn1 Zfp866 Pxdc1 1810024B03Rik Senp6 Dnttip1 Slc12a8 H2bc3 Dhx35 Slc9a6 Slc2a10 Eftud2 Trim25 Erp29 Btf3 Gnal
Lin37 Ap2a1 Mki67 Tyw3 Adamts20 Ep400 Rab1a Bmal1 Zfp599 Ddx47 Shroom4 Erap1 Cherp Gdf9 Rab2b Ints12 Aoc1l3 Gm10190 Tgfbi Cygb Cblb Irag2 Pik3r1 Trpv4 Ephb3
Snx14 Krtap31-1 Tsnaxip1 H2ac23 Zfp114 Ptrhd1 Hoxb6 Asf1a N4bp3 Dennd1a Plin2 Engase Syt5 Glra1 Lamc2 Pex14 Klhdc8b Hpcal1 Ubxn2a Slc25a39 Slc46a1 Togaram2 Gigyf2 Cdk6 Bcl7c
Ift122 Ppp4r1 Rpl36 Asb6 Tmco6 Dpf2 Medag Rmc1 Nyap2 Rngtt Desi2 Jmjd4 Nags Nim1k Rec114 Cnot3 Tapt1 Ddx41 Aida Atp6v1h B4galt3 Hpcal4 Gtf2a1 Caskin1 Uap1
Tex29 Clip4 Fat4 Armcx2 Rfx3 Haghl Iqcb1 Prg2 Rgma Frem1 Dll3 Thbs1 Eif3h Prima1 Mims1 Stat5a Pabpc1l Pdhb Dyrk2 Cluh Ddx60 Rpusd2 Zfp664 Foxj1 Adgrl2
Ctu2 Eln Snrpb2 Map4k1 Gak Thoc2 Btbd9 Lin7c Spr Rab3gap1 Mrpl3 Hs3st1 Nmt1 Klf7 Cldn1 Gm9 Creb3l3 Nolc1 Tmem67 Zfp40 Clec5a Nrros Cdk20 Rac1 Pcca
Tax1bp3 Rab44 Osbpl10 Ncapg Hsf2bp Bcl7a Cdk11b Ptgdr2 Zfp707 Gpr85 Gm11042 Rasal1 Prpf38b Kdelr2 Ferry3 Nppa Cyp17a1 Mavs Hps1 Cenpp Slc35b4 Otop1 L3mbtl2 Hdac6 Fahd2a
Dpagt1 Cyb5d1 Fam114a1 Kctd8 Grk5 Npff Gsdmd Tmem209 Cyp24a1 Kcnj8 C3 Rbm7 Nus1 Slk Cdk12 Crls1 Gjd4 Tapbp Msmp Bcl2 Ifit3b Gins2 Sec62 Gpn2 Emc6
Jazf1 Chadl Ctr9 Rgcc Asb14 Brf1 Atf6b Lipg Ddx55 Cep57 Rps26 Rnaseh2c Agpat1 Atrn Susd4 Ciart Myh10 Ca2 Eif4b Tmem65 Kdm5b Mthfsl Nav1 Etf1 Sh3bp5
Cul1 Tmem87a Prr15l Apobec2 Golga5 Otulinl Serpinb6a Pms2 Brca2 Chtf8 Lca5l Ccdc38 Pdia4 Acot6 Ift43 Fibp Wipi1 Ebf3 Zfp51 Psmd1 Thyn1 Kcnh6 Ccr3 Dclre1c Traj46
Fchsd2 Csk Tfec Fgd6 Rcor3 Bad Abhd17a Arhgef7 Ptrh1 Hemk1 Exosc5 Nipsnap2 Ptprk Prr23a2 Atp6v1c1 Tmem185b Ttn Angptl1 Pdgfb Plcd4 Efna5 Dclre1b St7 Ndufb6 Elmo2
Agbl5 Krr1 Lrp2bp Hs6st1 Ankrd52 Fam98b Tecrl Scn1b Vps13a Rnmt Kbtbd7 Gja3 Tpbg Kdm5c Mapda Rapgef2 Pde7b Nxph1 Prkcz Gdpgp1 Eef2k Fn3k Ppp2r5d Rad51ap1 Fabp12
Cyp26b1 Psmd2 Baz1b Cabp1 Iqce Gm20458 Lamtor1 Tnnt1 Sema7a Ppp1r9a Serinc5 Tmem131 Patz1 Cab39 Dnal4 Serpinh1 Tmem161a Recql5 Akap17b Tm2d3 Tmem25 Ssna1 Cdh13 Btc 1700010I14Rik
Ppp1ca Akr1e1 Syn1 Mgrn1 Zmym4 Tor3a Bnc1 Ccdc90b Plin4 Aox1 Pdap1 Fbxo45 Thsd4 Gpr3 Med25 Trim11 Glt6d2 Adprh Fgf8 Acly Cacna1c Sbds 1500011B03Rik Riok1 Cish
Snip1 Ythdc1 Slc17a4 Canx Atp5po Sema4a Trappc3l Dnase1l3 Ice1 Trappc2l Blmh Tmem196 Camk2g Adipoq Khk Vstm4 Ncaph Angel1 Fnbp1 Arf1 Cyb561 Serinc1 Tns3 Osmr Fads1
Armc2 Pkd2l2 Foxo1 Tfb2m Atp5pb Fggy Pygm F10 Capn2 Runx1t1 Rab17 Mcc Serpina3a Rbbp7 Asb15 Klhdc10 Mrgpre Adgrd1 Zfp629 Ccdc87 Txndc17 Dynlt5 Siah2 Wnk1 Lyrm4
Zdhhc24 Zfp775 Palb2 Gm20715 Peds1 Arl8a Hck Mrpl34 Mrpl38 Ndufa10 Sh2b1 Pofut4 Nprl2 Rpl21 Gtse1 Tgfa Urod Magoh Rin1 Esrrg Abcc10 Rreb1 Retsat Insl6 Map3k9
Setd1a Hey2 Vps37c A530016L24Rik Dnajc14 Rnf217 Gprc5b Lap3 4930444P10Rik Lrriq1 Mrrf Pip4k2a Metap2 Nfe2l3 Lrrc27 Galnt13 Trpc5os Amer3 Smarcal1 Plcb3 Pop5 Rdh12 Lzic Nf2 Kirrel3
